nuclear pore localization
Gallus gallus, Gene Ontology annotations

Any process in which nuclear pores are transported to, or maintained in, a specific location.

Identifier: GO:0051664
Synonyms: establishment and maintenance of nuclear pore localization; nuclear pore localisation
Parent terms: is a nucleus organization; is a protein-containing complex localization; is a localization within membrane
Aspect: biological process
Evidence codes: IBA biological aspect of ancestor; IEA electronic annotation

Genes annotated directly (2):
- FXR1 (FMR1 autosomal homolog 1): involved in, IEA
- NDC1 (NDC1 transmembrane nucleoporin): involved in, IEA

Genes annotated directly: involved in, IBA (4):
- LMNB2 (lamin B2)
- LMNA (lamin A/C)
- LMNAL (lamin A/C like)
- LMNB1 (lamin B1)
